# copper ion binding

Organism: Bos taurus
Source: Gene Ontology annotations
Aspect: molecular function
Evidence codes: IBA biological aspect of ancestor; IDA direct assay; IEA electronic annotation; ISS sequence or structural similarity; TAS traceable author statement

Binding to a copper (Cu) ion.

Genes annotated directly (10):
- CUTA (cutA divalent cation tolerance homolog): enables, IBA
- CUTC (cutC copper transporter): enables, IBA; IEA
- DBH (dopamine beta-hydroxylase): enables, IDA PMID:2620060; IEA
- MT3 (metallothionein 3): enables, ISS; IEA
- PARK7 (Parkinsonism associated deglycase): enables, ISS; IEA
- PRND (prion like protein doppel): enables, IBA; IEA; ISS
- PRNP (prion protein): enables, IBA; ISS
- S100A13 (S100 calcium binding protein A13): enables, ISS; IEA
- SAO (amine oxidase, copper containing 3): enables, TAS PMID:8972912; IEA; IBA
- SOD1 (superoxide dismutase 1): enables, IDA PMID:12906825; IEA; ISS; IBA

Genes annotated directly: enables, IEA (24):
- SOD3 (superoxide dismutase 3)
- OR4E2 (olfactory receptor family 4 subfamily E member 2)
- ATP7A (ATPase copper transporting alpha)
- AOC1 (amine oxidase copper containing 1)
- HEPH (hephaestin)
- LOXL4 (lysyl oxidase like 4)
- MOXD1 (monooxygenase DBH like 1)
- F1MV05
- HEPHL1 (hephaestin like 1)
- COX2 (cytochrome c oxidase subunit II)
- APOA4 (apolipoprotein A4)
- COX11 (cytochrome c oxidase copper chaperone COX11)
- TYR (tyrosinase)
- F5 (coagulation factor V)
- LOXL1 (lysyl oxidase like 1)
- LOXL3 (lysyl oxidase like 3)
- SLC31A1 (solute carrier family 31 member 1)
- F8 (coagulation factor VIII)
- S100A5 (S100 calcium binding protein A5)
- LOC100138645 (primary amine oxidase, liver isozyme)
- CP (ceruloplasmin)
- LOX (lysyl oxidase)
- SCO2 (synthesis of cytochrome C oxidase 2)
- COX17 (cytochrome c oxidase copper chaperone COX17)

Genes annotated directly: enables, IEA; ISS (4):
- COMMD1 (copper metabolism domain containing 1)
- LOXL2 (lysyl oxidase like 2)
- PAM (peptidylglycine alpha-amidating monooxygenase)
- SNCA (synuclein alpha)

Genes annotated directly: enables, IEA; IBA (6):
CCS, ATP7B, AOC3, AOC2, O46406, F1MNQ4

Genes annotated directly: enables, ISS (5):
- IL1A (interleukin 1 alpha)
- ANG (angiogenin, ribonuclease, RNase A family, 5)
- COA6 (cytochrome c oxidase assembly factor 6)
- GPC1 (glypican 1)
- TP53 (tumor protein p53)

Further genes annotated to more specific terms (3):
SNCB SNCG SUMF1

Identifier: GO:0005507
Synonyms: copper binding
Parent terms: is a transition metal ion binding
Child terms with annotated genes: cupric ion binding (2); cuprous ion binding (5)
